# increased protein localization to cell tip during vegetative growth

Organism: Schizosaccharomyces pombe
Source: PomBase single-locus phenotype annotations

A cell phenotype observed in the vegetative growth phase of the life cycle in which the localization of a protein to the cell tip is increased.

Genes whose perturbation gives this phenotype (12):
- alp4 (gamma tubulin complex GCP2 subunit Alp4): NES-alp4-C(566-784) (fusion_or_chimera, Overexpression, microscopy) PMID:16611237; alp4-C(566-784) (partial_amino_acid_deletion, Overexpression, microscopy) PMID:16611237
- cdc15 (F-BAR domain protein Cdc15): cdc15-27A (amino_acid_mutation, Not assayed or wild type, microscopy) PMID:20603077; cdc15-18A (amino_acid_mutation, Not assayed or wild type, microscopy) PMID:20603077; cdc15-S11A (amino_acid_mutation, Not assayed or wild type, microscopy) PMID:20603077
- cdc42 (Rho family GTPase Cdc42): cdc42-L160S (amino_acid_mutation, Not assayed or wild type, microscopy) PMID:25422470
- end4 (clathrin adaptor End4): end4delta (deletion, microscopy) PMID:21652630; end4delta (deletion, microscopy) PMID:25422470
- exo70 (exocyst complex subunit Exo70): exo70delta (deletion, microscopy) PMID:40931936
- gad8 (serine/threonine protein kinase (AGC family) Gad8): gad8delta (deletion, microscopy) PMID:21035342
- mto1 (gamma tubulin complex linker Mto1): mto1delta (deletion, microscopy) PMID:15772152
- shk1 (PAK-like kinase Shk1): shk1+ (wild_type, Overexpression, microscopy) PMID:31719163; orb2-34 (unknown, Not assayed or wild type, microscopy) PMID:25837586
- sin1 (MAP kinase-interacting protein Sin1): sin1delta (deletion, microscopy) PMID:21035342
- sty1 (mitogen-activated protein kinase Sty1): sty1delta (deletion, microscopy) PMID:10233158
- tea4 (tip elongation aberrant protein Tea4): tea4delta (deletion, microscopy) PMID:25837586
- tor1 (TORC2 serine/threonine protein kinase Tor1): tor1-D2137A (amino_acid_mutation, Not assayed or wild type, microscopy) PMID:21035342

Further genes annotated to more specific terms (3):
- gef1 (RhoGEF for Cdc42 (Gef1))
- arc1 (ARP2/3 actin-organizing complex WD repeat subunit Sop2)
- tea1 (cell end marker Tea1)

Identifier: FYPO:0002852
Synonyms: increased protein localisation to cell tip during vegetative growth; increased protein localization to cell end during vegetative growth
Parent terms: is a abnormal protein localization to cell tip during vegetative growth
Child terms with annotated genes: increased protein localization to new cell tip (5); increased protein localization to cell tip during mitosis (1)
